# positive regulation of cell growth involved in cardiac muscle cell development

Organism: Rattus norvegicus
Source: Gene Ontology annotations
Aspect: biological process
Evidence codes: IDA direct assay; IEA electronic annotation; IMP mutant phenotype; ISO sequence orthology

Any process that increases the rate, frequency, or extent of the growth of a cardiac muscle cell, where growth contributes to the progression of the cell over time from its initial formation to its mature state.

Genes annotated directly (19):
- Adrb1 (adrenoceptor beta 1): involved in, IMP PMID:18194989
- Akap6 (A-kinase anchoring protein 6): involved in, IDA PMID:16306226; IMP PMID:21550986
- Ccn4 (cellular communication network factor 4): involved in, IMP PMID:21376054
- Ddx39b (DExD-box helicase 39B): involved in, IMP PMID:20116367
- Edn1 (endothelin 1): involved in, IEA; ISO
- Ep300 (EP300 lysine acetyltransferase): involved in, IMP PMID:12724418
- Fdps (farnesyl diphosphate synthase): involved in, IMP PMID:19716825
- Hamp (hepcidin antimicrobial peptide): involved in, IMP PMID:24424338
- Igf1 (insulin-like growth factor 1): involved in, ISO
- Mir19a (microRNA 19a): acts upstream of, IDA (occurs in neonate stage) PMID:24117217; ISO
- Mir19b1 (microRNA 19b-1): acts upstream of, IDA (occurs in neonate stage) PMID:24117217; ISO
- Mir19b2 (microRNA 19b-2): acts upstream of, IDA (occurs in neonate stage) PMID:24117217; ISO
- Mtor (mechanistic target of rapamycin kinase): involved in, IMP PMID:21318349; IMP PMID:21933187
- Nr3c1 (nuclear receptor subfamily 3, group C, member 1): involved in, IMP PMID:22989630
- Parp2 (poly (ADP-ribose) polymerase 2): involved in, IMP PMID:23261455
- Pin1 (peptidylprolyl cis/trans isomerase, NIMA-interacting 1): involved in, IMP PMID:23487407
- Sirt1 (sirtuin 1): involved in, IMP PMID:25281201
- Slc25a4 (solute carrier family 25 member 4): involved in, IDA PMID:21325829
- Trip10 (thyroid hormone receptor interactor 10): involved in, IMP PMID:23915320

Identifier: GO:0061051
Parent terms: is a positive regulation of cardiac muscle hypertrophy; is a positive regulation of cell growth; is a positive regulation of striated muscle cell differentiation; is a positive regulation of cardiac muscle tissue growth; is a regulation of cell growth involved in cardiac muscle cell development
Regulates: positively regulates cell growth involved in cardiac muscle cell development
